Organism: Xenopus laevis
Source: Gene Ontology annotations
Aspect: biological process
Evidence codes: ISS sequence or structural similarity

Genes annotated directly (1):
- uba5.S (ubiquitin like modifier activating enzyme 5 S homeolog): acts upstream of or within, ISS

GO term: megakaryocyte differentiation
The process in which a myeloid precursor cell acquires specializes features of a megakaryocyte.
Identifier: GO:0030219
Synonyms: megakaryocyte cell differentiation
Parent terms: is a myeloid cell differentiation
